Organism: Saccharomyces cerevisiae S288C
Source: Gene Ontology annotations
Aspect: biological process
Evidence codes: IMP mutant phenotype

Genes annotated directly (1):
- SLX4 (Slx4p): involved in, IMP PMID:27172214

Further genes annotated to more specific terms (2):
MCM21 CDC7

GO term: regulation of meiotic DNA double-strand break formation involved in reciprocal meiotic recombination
Any process that modulates the frequency, rate or extent of meiotic DNA double-strand break formation involved in reciprocal meiotic recombination.
Identifier: GO:1905261
Parent terms: is a regulation of meiotic DNA double-strand break formation; part of reciprocal meiotic recombination
Regulates: regulates meiotic DNA double-strand break formation involved in reciprocal meiotic recombination
Child terms with annotated genes: negative regulation of meiotic DNA double-strand break formation involved in reciprocal meiotic recombination (1); positive regulation of meiotic DNA double-strand break formation involved in reciprocal meiotic recombination (1)
